abnormal enteric neuron morphology
Mus musculus (genes given as human orthologs), Harmonizome dataset MPO Gene-Phenotype Associations

any structural anomaly of the neurons that innervate the esophagus, stomach, small and large bowel (Mammalian Phenotype Ontology, MP_0001046)

Link: http://www.informatics.jax.org/searches/Phat.cgi?id=MP:0001046
Set type: phenotype
Association: gene-phenotype associations from phenotyping studies of knockout mice
Measurement: association by various assays depending on phenotype

Genes (18):
GDNF, SPRY2, IHH, HLX, ZIC2, ECE1, ARTN, EDNRB, NRTN, GFRA1, EDN3, SOX10, RET, SHH, SALL4, ASCL1, TLX2, KIF26A
